MP_ABSENT_VIBRISSAE
Mus musculus, MSigDB 2026.2.Mm, Mammalian Phenotype Ontology

absence of the stiff hairs that project from the face around the nose of most mammals, and which act as touch receptors

Exact source: MP:0001284

Members (84):
Adamtsl4 Agbl1 Ascl4 Atp2b1 Atp7a AU040320 Barx2 Bltp2 C1qc Ccdc184 Cd109 Chchd3 Chuk Cib3 Cimap1d Clec3a Cpb2 Ctsl Dgat2l6 Dok6 Dsg4 Eda Ednra Eef1b2 Egfr
Esf1 Fam222a Fer1l4 Ficd Foxi3 Foxn1 Frrs1l Gpr34 Hexim2 Hnrnph2 Hoxc13 Hr Inhba Irf6 Irgm2 Kctd17 Klf16 Krt17 Lef1 Mcub Myl2 Nacc1 Nap1l5 Nup153 Otogl
Pdpn Pkp1 Pmpca Polr1c Polr2l Ppa1 Ppp1r12b Prss8 Rab3il1 Rel Rergl Riiad1 Ripk3 Ripk4 Sec63 Slc52a2 Smarcd3 Sp6 Spink5 Srsf5 St14 Syngr2 Tbl1xr1 Tecrl Tmem150b
Trim39 Triobp Trmt10b Trp63 Trps1 Tuba8 Tubgcp4 Utp4 Vps26c
